# immune response to tumor cell

Organism: Canis lupus familiaris
Source: Gene Ontology annotations
Aspect: biological process
Evidence codes: IEA electronic annotation

An immune system process that functions in the response of an organism to a tumor cell.

Genes annotated directly (2):
- PRF1 (perforin 1): involved in, IEA
- ADAM15 (ADAM metallopeptidase domain 15): involved in, IEA

Identifier: GO:0002418
Parent terms: is a response to tumor cell; is a immune response
